glomerular epithelium development
Homo sapiens, Harmonizome dataset GO Biological Process Annotations 2025

The process whose specific outcome is the progression of the glomerular epithelium over time, from its formation to the mature structure. The glomerular epithelium is an epithelial tissue that covers the outer surfaces of the glomerulus. The glomerular epithelium consists of both parietal and visceral epithelium. Metanephric glomerular parietal epithelial cells are specialized epithelial cells that form tight junctions as a barrier to protein transport. A metanephric glomerular visceral epithelial cell is a specialized epithelial cell that contains feet that interdigitate with the feet of other glomerular epithelial cells in the metanephros. (Gene Ontology, GO_0072010)

Link: http://amigo.geneontology.org/amigo/term/GO:0072010
Set type: biological process
Association: gene-biological process associations from curated gene annotations
Measurement: association by literature curation

Genes (3):
CD34 FOXC1 PECAM1
